microRNA family (representative): cel-miR-790
Species: Caenorhabditis elegans
Database: TargetScan Worm 6.2
Method: predicted from conserved seed matches in 3' UTRs; 8mer sites are usually the strongest, then 7mer-m8 and 7mer-A1

Predicted targets with a conserved site (160):
lst-6, gpla-1, H04M03.12, ppm-1.A, ehs-1, eps-8, unc-14, npr-37, bam-2, Y47D9A.1, patr-1, C04E6.7, txt-19, fzr-1, stn-1, unc-44, snt-1, kin-36, lin-36, lsy-12, F26F4.5, Y46G5A.29, pmp-3, obr-3, let-2,
C53B7.3, phosphatase, nssp-61, R07E4.1, ptr-25, ZC477.3, ncx-5, prom-1, F14F3.5, npr-28, pdfr-1, plc-1, nhr-46, aminoacylase-1, dnj-1, mlt-11, acs-22, pxf-1, tat-1, T14B4.8, dmd-10, B0454.6, unc-2, C14A4.12, vha-7,
best-14, phosphofructokinase, cutl-28, inx-1, Y73F8A.5, seb-3, larp-5, copb-2, F20D1.3, C31C9.7, rabi-1, kin-2, ran-1, hex-5, let-805, npax-1, hbl-1, C15F1.2, dig-1, sue-1, M176.5, W04G3.5, C34B4.2, tpan-1, F38E11.6,
ZK813.6, sdn-1, dbr-1, F53B3.6, yap-1, R05G6.1, grl-17, K07F5.15, dbd-5, lit-1, cah-3, attf-2, scpl-3, aakg-1, bcl-11, peroxidase, K09G1.1, npp-10, cdc-42, tag-335, col-2, F13D2.1, fozi-1, T20B5.2, gld-3,
fln-2, F33G12.6, itm-2, ceh-14, ZC443.3, sipa-1, sec-5, ckr-1, nhr-17, DH11.4, SR-famC, exc-7, bli-4, dhs-13, din-1, rom-4, F30A10.3, T23E7.2, gly-6, slc-25A29, cca-1, ccz-1, sax-3, rskn-2, C18E9.7,
ost-1, synaptobrevin, hyl-2, sup-12, rig-6, F19C6.3, lelo-1, pdzd-8, nhr-3, F16F9.1, unc-7, F53B1.8, hrpf-2, ptc-3, cutl-16, lron-3, F35A5.8, dop-2, fce-1, nlp-53, tbc-13, unc-9, dyci-1, D1069.3, akap-1,
ZC84.6, pde-4, lias-1, ric-7, Y44A6D.3, lin-9, sad-1, snf-11, dpy-23, vab-10
